# Postural orthostatic tachycardia syndrome

Organism: Homo sapiens
Source: Enrichr library Rare Diseases AutoRIF Gene Lists
Set type: genes associated with a disease
Resource: https://amp.pharm.mssm.edu/geneshot/

Genes (55):
ACE2, ACR, ADM, ADM2, ADRA1A, ADRB1, ADRB2, ANG, ARC, ATR, AVP, BAD, BCR, C7, CA2, CD46, CGA, CNP, CRP, DAP, DBH, DBP, DST, ERG, GAN,
GNAT1, GNB3, HACL1, IL6, KY, LYN, MBP, MECP2, MOS, MSC, MSN, NMS, NODAL, NOS1, NOS3, NPS, NUCLEOLIN, NXN, PALM, PRKN, PVR, RAN, RETN, SLC44A1, SLC6A2,
SRY, STS, TANK, TLE5, TPR
